microRNA set: angiogenin-PRI complex (GO:0032311)
Species: Homo sapiens
Database: miEAA, GO Annotations indirect mature

microRNAs (60):
hsa-miR-511-3p hsa-miR-15a-5p hsa-miR-223-5p hsa-miR-4758-5p hsa-miR-6790-5p hsa-miR-6754-5p hsa-miR-4745-5p hsa-miR-8082 hsa-miR-3922-5p hsa-miR-1289 hsa-miR-335-5p hsa-miR-4481 hsa-miR-2278 hsa-miR-3652 hsa-miR-122-5p hsa-miR-574-5p hsa-miR-7113-5p hsa-miR-92a-3p hsa-miR-93-5p hsa-miR-1245b-5p hsa-miR-6867-5p hsa-miR-6731-5p hsa-miR-215-5p hsa-miR-6760-5p hsa-miR-6812-3p
hsa-miR-16-5p hsa-miR-3198 hsa-miR-409-3p hsa-miR-6839-5p hsa-miR-4309 hsa-miR-3135b hsa-miR-15b-5p hsa-miR-6514-5p hsa-miR-4534 hsa-miR-5693 hsa-miR-3927-5p hsa-miR-6837-5p hsa-miR-504-3p hsa-miR-125b-5p hsa-miR-5698 hsa-miR-874-3p hsa-miR-4441 hsa-miR-195-5p hsa-miR-192-5p hsa-miR-1238-5p hsa-miR-4294 hsa-miR-143-5p hsa-miR-5580-3p hsa-miR-4695-3p hsa-miR-4270
hsa-miR-6499-3p hsa-miR-18b-3p hsa-miR-4430 hsa-miR-3157-3p hsa-miR-3142 hsa-miR-378j hsa-miR-4685-5p hsa-miR-4658 hsa-miR-8085 hsa-miR-454-5p
